Factor: Kmt2b (lysine (K)-specific methyltransferase 2B)
Species: Mus musculus
Database: ChIP-Atlas target genes
Method: ChIP-seq peaks within 1 kb of the transcription start site, averaged over public experiments; at most 1,000 genes are listed

Genes ranked by mean peak score (1000):
Exoc2, Gpam, Chmp6, Usp31, Hccs, Gm15246, Tmbim4, Magohb, Med16, Lrp12, Gne, Cdk5rap2, Kras, Cltc, Csgalnact2, Nubpl, Vps13d, Rab3ip, Palb2, Dctn5, Caap1, Lemd2, Pet117, Kat14, Atrn,
Ckap2, Fitm2, Garre1, Kmt5b, Polr1f, Pxk, Slmap, Rbsn, Get4, Smu1, Zdhhc21, Eif2b3, Dus2, Ddx28, Vps37a, Cnot7, Polb, Exoc6, Tut7, Pbk, Actr3b, Vamp4, Arhgap28, Colgalt1, Ckap5,
Tbcd, Alg9, Cstf1, Aurka, Otulin, Armc8, Hipk2, Eef1akmt2, Mapkapk5, E130308A19Rik, Ints15, Ttc14, Rhot1, Lta4h, Med6, Cep78, Senp2, Ap1m1, Ndfip2, Spast, Txndc15, Atf6, Xpo4, Hacd2, Prkcsh,
Odad3, Zdhhc3, Exosc7, Rnf146, Ogfod3, Hexd, Mtx2, Pnpla8, Ddx41, Rasal2, Rfc1, Tmem39b, Cpsf1, Stimate, Mon2, Tmed2, Wdr41, Psip1, Cenps, Gnb2, Ufl1, Tsfm, Prepl, Kdf1, Gm42323,
Camkmt, Ttc9, Dpp8, Klhl8, Dock7, Lsm6, Sepsecs, Tpgs1, Wdr48, Eif2ak3, Dnajc16, Frg1, Mettl25b, Isg20l2, Spink10, Fbxo38, Snrpb2, Atr, 1700065D16Rik, Brd7, Ambra1, Dipk1a, Tmem167b, Bod1, Ccdc124,
Cdk7, Agps, Znrf1, Uba6, Hace1, Dcp1b, Ap1g1, Hmgxb4, Psmd3, Ppa2, Brpf1, Dnajc25, Secisbp2l, Smarce1, Pex7, Slx4ip, Mkks, Sfswap, Zbtb17, Rb1cc1, Stk38l, Med30, Lypla1, Med25, Pts,
Mtif3, Zkscan8, Rptor, Dync1i2, Pyroxd1, Scap, Lrrc57, Haus2, Ogt, Mmp15, Zc3h14, Grin1, Denr, Ap4e1, Rbl2, Tent4b, Pms1, Ormdl1, Elac1, Pdpr, Krit1, Ankib1, Cep72, Gmeb2, Noc4l,
Ddx51, Cdc16, Slc30a9, Napg, Myo1b, Ube2d1, Zcrb1, Pphln1, R3hcc1, Ppp1r37, Ep400, Wbp4, Rnf187, Elf1, Dhx16, Zfp978, Prkar1a, Vps13b, Fancd2, Emc3, Ythdc2, Zc3h18, Nudt5, Cdc123, Mrps35,
Dars1, Erlin2, Map3k4, Scaf11, Elp1, Abitram, Zfhx3, Urgcp, Klhl18, Kif9, Naa16, Gtf2f2, Clcc1, Kmt2a, Ctnna3, Prpsap1, Slu7, Rnf2, Pcgf5, Hps3, Golga4, Tpk1, Atg4c, Fbxo8, Cep44,
Utp4, Derpc, Chtf8, Ppig, Zswim7, Ttc19, Mapk14, Dnttip1, Mmadhc, Cdc42bpb, Smad1, Cyrib, Cluh, Nfrkb, Lrp6, Plpp6, Spata6l, Grtp1, Ptprk, Mtbp, Mrpl13, Gmfb, Tspan4, Polr2l, Ppp2r5a,
Cops8, Tor1a, Rabep1, Ttc33, Akap10, Nek7, Hpf1, Cul2, Kptn, Kif7, Eri1, Zbtb35, Tsen15, Wdr37, Rwdd2a, Pgm3, Vps4a, Dis3l2, Ska3, Mrpl57, Get1, Nsmce3, Kansl3, Tarbp1, Lamc1,
Tmem250, Dnaja2, Wiz, Ranbp2, Sspn, Guf1, Ero1a, Osbpl8, Gsr, Naxd, Opa1, Mtg1, Cmip, Nup133, Habp4, Lig4, Abhd13, Pole3, 4933430I17Rik, Commd1, Htra4, Commd10, Prkd3, Spice1, Ccdc88a,
Psmb5, Pold3, Hlcs, Exoc5, Ap5m1, Nfatc3, Zmpste24, Tbrg1, Copb1, Gorasp2, Dock9, Lamtor5, Gtf2a2, Sav1, Ptk2, Cmtr1, Chd1l, Zdhhc2, Vezt, Fgd6, Braf, Zdhhc7, Itsn2, Cog7, Rab11a,
Mff, Tbck, Aimp1, Zfp786, Ankrd17, Nudc, Klhl12, Mrps30, Aldh5a1, Nkain2, Lgalsl, Kctd3, Jak1, Slc35a3, Farsa, Rnf7, Coq2, Gtf2b, Btbd8, Aak1, Rap1a, Btaf1, Pmpcb, Tchp, Knstrn,
Crcp, Aaas, Tgfbrap1, Zfp523, Heatr5a, Snx24, Fam241a, Sgf29, Snx16, Psmd9, Cog3, Arfgef1, Vta1, Pex14, Dctn6, Zcchc7, Frs2, Mtmr10, Shq1, Synrg, Osbpl9, Atad5, Ppp3cc, Galnt9, Cox6c,
Brca2, Smarca5, Gins3, Nbeal1, Rcc1l, Ndrg3, Tbc1d9b, Mast1, Bud13, Mecr, Dnajb12, Clasp2, Mvk, Mmab, Scrib, Thoc2l, Marchf8, Epc2, Lrrfip2, Zfr, Mrps15, Grhl1, Pls1, Zfp148, Ppp2cb,
Nbas, Mpzl3, Slc25a32, Dcaf13, Nup42, Rint1, Cisd2, Sass6, Prkacb, Ptpn13, Iqch, Aagab, Wdr4, Kpna1, Pggt1b, Zkscan6, B3galnt1, Terf2, Wdr12, Carf, Nr2c2, Zfand3, Poc1a, Rad54l2, Fnbp1l,
Xtbd1, Cnih1, Dennd4c, Slc25a15, Knop1, Iqck, Creld2, Alg12, Lrrc47, Rab11fip3, Thoc1, Rapgef5, Pibf1, Dis3, Zdhhc18, Agtpbp1, Elovl7, Srsf9, Hnrnph1, Camsap2, Klc1, Ndufs4, Ift54, Rab6a, Erc1,
Ppp6r3, Depdc7, Cox18, Rrm1, Clptm1, Ncaph, Pgs1, Zfand6, Ercc6l2, Atg5, Leprotl1, Fbxo28, Crebl2, Ikbkb, Slc30a5, Ubqln1, Stk24, Slc35g1, Ascc3, Dpy19l4, Mrpl15, Dgkz, Txndc5, Fbxw2, Nacc2,
Zfp24, Zbtb22, Scamp5, Ttc3, Pigp, Fam168b, Ldlrad3, Dffb, Cep104, Eif2b5, Sdad1, Psmc2, Dnajc2, Adpgk, Ndufa10, Klhdc10, Mgat4a, LTO1, Rsrc1, Zbtb38, Pafah1b2, Ipo11, Yae1d1, Bbs5, Fan1,
Gapvd1, Usp33, Pskh1, Sanbr, Rce1, Mbip, Dctd, Ncbp2, Ncbp2as2, Xylt2, Tmem245, Minpp1, Nipsnap3b, Snx29, Abca5, AI597479, Phkb, Itfg1, Mcur1, Sar1a, Efcab14, Extl3, Nploc4, Tfdp2, Btbd3,
Tmem248, Mapkbp1, Ap1ar, Dennd10, Rnf113a2, Coprs, Acvr2a, Snrpa1, Gpn3, Fam216a, Akap13, Tbc1d2b, Uqcrfs1, Trmt5, Slc38a6, Aarsd1, Tmem170b, Kat7, Bloc1s5, Pfdn4, Fam204a, Fam20b, Mccc1, Dnajc1, Wdhd1,
Socs4, Cd47, Ubox5, Fastkd5, Blmh, Ypel5, Kdm1a, Rabgap1, N4bp1, Sprtn, Exoc8, Cmtm4, Fam133b, Tm2d2, Adam9, Bloc1s4, Gan, Aebp2, Spa17, Siae, Srrd, Hps4, Nuf2, Dnajc19, Sfi1,
Gatad2a, Snx17, Eif2b4, Orc2, Micu3, Ica1l, Usp14, Mtch1, Natd1, Rrp1b, Sike1, Unc50, Coa5, Ccnj, Nfat5, Ankfy1, Tecpr2, Cinp, Galnt2, Yeats2, Cenpv, Atxn7l2, Sh3glb1, Gtpbp10, Ddx59,
Epm2a, Stx8, Cfap52, Xrn1, Supt5, Arl5a, Trap1, Mettl1, Eef1akmt3, Smarcad1, Pak1ip1, Ice1, Asnsd1, Asdurf, Mrs2, Grsf1, Clptm1l, Pdcd5, Klhl2, Mmgt2, Lrrc75a, Stxbp4, Cox11, Fra10ac1, Ppfia1,
Hsd17b4, Psma1, Atp9b, Srp14, Rab5if, Dhx40, Cdc73, Thoc7, Ubac1, Lsm1, Bag4, Cdca7, Fbxo31, Ndufb7, Elavl1, Cxxc1, Pigbos1, Pigb, Zfp277, Dock4, Timm50, Tmcc3, Strbp, Dap, Chuk,
Rfk, Fbxo21, Cdyl2, Elmod2, Polg, Akap11, Nbn, Eftud2, Dnaaf19, Zfp628, Nprl3, Uhmk1, Zranb3, R3hdm1, Mpzl1, Ppp4r3a, Zbtb41, Eif3m, Epg5, Amph, Meaf6, E2f5, AU041133, Sh3bgrl2, Tmcc1,
Nadk, H13, Mob1a, Ptpdc1, Aggf1, Ube2v2, Cfap418, Pigu, Homer1, Rasa2, Stam2, Rala, Zfp598, Ralgapb, Smn1, Thada, Wdr45b, Phip, Vdac3, Grb2, Smim19, Slc20a2, Mlst8, Triap1, Ier3ip1,
Gatc, Snapc2, Snrpc, C1galt1, Ice2, Gar1, Rab23, Armc1, Rnf139, Patl1, Myo5c, Wdr5, Ralbp1, Epb41, Gas2, Fancf, Dcun1d1, Adar, Nup205, Tmem201, Naa60, Commd2, Senp5, Tsn, Actr5,
Phtf1, Mosmo, Hipk1, Gosr2, Wdr47, Ptpn21, Zfp672, Cdk11b, Marchf7, Rbm17, Nop9, Dhrs1, Srr, Smg6, Atxn7, Mcph1, Gars1, Ddx19a, Tlk2, Mgst3, Dennd5b, Cradd, Nek9, Sugp2, Armc6,
Ltv1, Aven, Mfn2, Nubp1, Zdhhc1, Mms22l, Med9, G3bp2, St6galnac3, Pigh, Vps37c, Hspe1, Hspd1, Sacm1l, Fut8, Yipf4, Ythdf2, Arpp19, Rwdd1, Sh3rf1, Rcbtb2, Mpv17l, Rasa1, Pick1, Zfp511,
Tubgcp2, Ttll11, Atxn1l, Zfp329, Tyw3, Cryz, C2cd5, Ilkap, Ssu72, Borcs7, Snx18, Pip4k2a, Kbtbd8, Tstd2, Ncbp1, Med18, Hint1, Dclre1b, Ap4b1, Wasf3, Slc71a2, Bod1l, Mdh1b, Fastkd2, Gmcl1,
Atmin, Zfp637, Hjurp, Fam171a1, A730008H23Rik, Psmg2, Cep76, Rock2, Fzd3, Aktip, Harbi1, Atg13, Me2, Eps15, Dennd2a, Scamp1, Nup58, Polr3g, Mtmr3, Mblac2, Mpnd, Cmss1, Dennd6a, Panx1, Pacrgl,
Brap, Acad10, Nae1, Ca7, Abcd3, BC004004, Sgsm3, Tmem243, Rpn2, Mroh8, Slc35a1, Acbd3, Bmpr1a, Gbe1, Ndufb8, Clint1, Serinc1, Pgap3, Prmt7, Cutc, Cox15, Rps6ka2, Pik3cb, Acss2, Ndufa9,
Ikzf5, Acadsb, Ipo9, Tmf1, Slk, Dgkd, Tnpo2, Kdm8, Oxr1, Prdm2, Map3k7, Mbtps1, Popdc1, Slc25a16, Crlf3, Dcbld2, Nvl, Katnbl1, Thap4, Atg4b, Ercc1, Map2k5, Taf6, Cnpy4, Nt5c2,
Arhgef12, Zfp281, Zfp335, Ptar1, Man2a2, Cfap97, Washc4, Srek1, Exosc6, Zbtb40, Sft2d3, Xpc, Lsm3, Zcchc14, Evl, Ccng2, Rnf166, Dnajc10, Ctu2, Dennd1b, Zfp119b, Nudt19, Cfl2, Rtcb, Setdb1,
Gm45927, Clk2, Rrp1, Ralgps2, Atp13a1, Tubgcp3, Shroom3, Uggt2, Usp30, Scoc, Psmb2, Ahcyl1, Plcb4, Zzz3, Ermp1, Pomp, Tet2, Lipt2, Sppl2a, Zc3hav1l, Stat5b, Wrn, Purg, Clip4, Pomt1,
Mrm3, Glod4, Pbx3, D3Ertd751e, Gopc, Ryk, Cdadc1, Fbxw7, Mboat2, Mrtfb, Dennd1a, Adam10, Slc35e1, Cnpy3, Smc5, Noc2l, Eif4a3, Oasl1, Arhgef7, Nipa2, Dap3, P4ha3, Ube2h, Tmem183a, Sh3bp5l,
Lrp11, Donson, Gcn1, Knl1, Ddx39a, Pdcd2l, Slc60a2b, Dctn4, Taf11, Zfp959, Tnks, Pgap2, Nup98, Malsu1, Kctd2, Atp5pd, Pkig, Ift22, Pdik1l, Mtmr7, Chmp7, Tcf4, Rpl3, Gm4925, Arl1,
Clpx, Tmem260, Ube3c, Pih1d2, Nkapd1, Pkn2, Chst10, Trim39, Asap2, Klhl23, Tubgcp6, Nrep, Prkaa2, Pdf, Dnajc15, Tbca, Zc3h15, Arhgap20, Mettl18, BC055324, Tada2a, Rhobtb3, Whr1, Mrpl4, Dxo
